peptidyl-lysine oxidation
Danio rerio, Gene Ontology annotations

The oxidation of the terminal amino-methylene groups of peptidyl-L-lysine or peptidyl-5-hydroxy-L-lysine to aldehyde groups to form allysine or hydroxyallysine residues, respectively; these are intermediates in the formation of covalent cross-links between adjacent polypeptide chains in proteins such as collagens.

Identifier: GO:0018057
Parent terms: is a protein oxidation; is a peptidyl-lysine modification
Aspect: biological process
Evidence codes: ISS sequence or structural similarity

Genes annotated directly: involved in, ISS (4):
- loxl2b (lysyl oxidase like 2b)
- loxl2a (lysyl oxidase like 2a)
- loxl3a (lysyl oxidase like 3a)
- loxl3b (lysyl oxidase like 3b)
